CHLORAMBUCIL
Homo sapiens, Harmonizome dataset DGIdb Drug Targets 2026

Link: https://dgidb.org/results?searchType=drug&searchTerms=CHLORAMBUCIL
Set type: drug
Association: protein-drug associations by data aggregation and curation
Measurement: association by data aggregation

Genes (10):
- FANCC (FA complementation group C)
- CXCL12 (C-X-C motif chemokine ligand 12)
- GSTM1 (glutathione S-transferase mu 1)
- MGMT (O-6-methylguanine-DNA methyltransferase)
- GFER (growth factor, augmenter of liver regeneration)
- NFKB1 (nuclear factor kappa B subunit 1)
- ERBB2 (erb-b2 receptor tyrosine kinase 2)
- RORC (RAR related orphan receptor C)
- BAZ2B (bromodomain adjacent to zinc finger domain 2B)
- TP53 (tumor protein p53)
